mitochondrial DNA depletion syndrome 16
Xenopus tropicalis, Alliance of Genome Resources disease annotations

A mitochondrial DNA depletion syndrome characterized by infantile onset of fulminant hepatic liver failure that has material basis in homozygous mutation in the POLG2 gene on chromosome 17q23.3.

Identifier: DOID:0070446
Synonyms: mitochondrial DNA depletion syndrome 16 (hepatic type); MTDPS16
Parent terms: is a autosomal recessive disease; is a mitochondrial DNA depletion syndrome
Evidence codes: IEA electronic annotation

Associated genes (1):
- polg2 (polymerase (DNA directed), gamma 2, accessory subunit): implicated via orthology, IEA based on POLG2 (Hsa)
